Compound: LYCOPENE
Species: Homo sapiens
Database: DGIdb

Targets (8):
- NME1 (NME/NM23 nucleoside diphosphate kinase 1): NCI
- CYP7B1 (cytochrome P450 family 7 subfamily B member 1): NCI
- PTH (parathyroid hormone): NCI
- NFE2L2 (NFE2 like bZIP transcription factor 2): NCI
- RARA (retinoic acid receptor alpha): NCI
- EHMT2 (euchromatic histone lysine methyltransferase 2): DTC
- GSTP1 (glutathione S-transferase pi 1): NCI
- GMNN (geminin DNA replication inhibitor): DTC
